FASTK Family Proteins Regulate Processing And Stability Of Mitochondrial RNAs
Homo sapiens, Enrichr library Reactome Pathways 2024

Set type: genes taking part in a curated pathway
Resource: https://reactome.org/download-data

Genes (19):
- FASTKD4 (FASTK mitochondrial RNA regulator 4)
- MT-RNR1 (mitochondrially encoded 12S RNA)
- MT-CO2 (mitochondrially encoded cytochrome c oxidase II)
- MT-ND1 (mitochondrially encoded NADH dehydrogenase 1)
- MT-ATP6 (mitochondrially encoded ATP synthase 6)
- MT-ND2 (mitochondrially encoded NADH dehydrogenase 2)
- MT-CO1 (mitochondrially encoded cytochrome c oxidase I)
- MT-ND4 (mitochondrially encoded NADH dehydrogenase 4)
- MT-ND5 (mitochondrially encoded NADH dehydrogenase 5)
- MT-ND3 (mitochondrially encoded NADH dehydrogenase 3)
- MT-ATP8 (mitochondrially encoded ATP synthase 8)
- FASTKD2 (FASTK mitochondrial RNA regulator 2)
- MT-CO3 (mitochondrially encoded cytochrome c oxidase III)
- FASTK (Fas activated serine/threonine kinase)
- MT-ND6 (mitochondrially encoded NADH dehydrogenase 6)
- MT-ND4L (mitochondrially encoded NADH 4L dehydrogenase)
- MT-CYB (mitochondrially encoded cytochrome b)
- MT-RNR2 (mitochondrially encoded 16S RNA)
- FASTKD5 (FASTK mitochondrial RNA regulator 5)
